ZBED2 (Homo sapiens): relations recorded in curated interaction databases

ZBED2 interacts with CFTR (IntAct) [PMID 35156780]; NXF1 (BioGRID) [PMID 21988832]; PLOD1 (BioGRID) [PMID 33961781]; POT1 (IntAct/BioGRID) [PMID 21988832]; RIGI (BioGRID) [PMID 32513696].